Set: WP_OMEGA_3_OMEGA_6_FATTY_ACID_SYNTHESIS
Species: Homo sapiens
Database: MSigDB 2026.2.Hs, WikiPathways
Description: Omega 3 omega 6 fatty acid synthesis
Exact source: WP4723

Members (15):
- ACOT1 (acyl-CoA thioesterase 1)
- ACOT2 (acyl-CoA thioesterase 2)
- ACOX1 (acyl-CoA oxidase 1)
- ACOX3 (acyl-CoA oxidase 3, pristanoyl)
- ACSL1 (acyl-CoA synthetase long chain family member 1)
- ACSL3 (acyl-CoA synthetase long chain family member 3)
- ACSL4 (acyl-CoA synthetase long chain family member 4)
- ELOVL2 (ELOVL fatty acid elongase 2)
- ELOVL5 (ELOVL fatty acid elongase 5)
- FADS1 (fatty acid desaturase 1)
- FADS2 (fatty acid desaturase 2)
- PLA2G4A (phospholipase A2 group IVA)
- PLA2G4B (phospholipase A2 group IVB)
- PLA2G5 (phospholipase A2 group V)
- PLA2G6 (phospholipase A2 group VI)
